Organism: Homo sapiens
Source: Human Protein Atlas

Genes (1472):
AAK1, ABAT, ABCC1, ABHD10, ABHD12, ABHD4, ABTB3, ACACB, ACADL, ACADM, ACBD3, ACBD5, ACP1, ACSF2, ACSL3, ACSS3, ACTR10, ACTR3C, ACVR1, ACY1, ADAM10, ADAM9, ADCK2, ADCY9, ADGRA3,
ADGRL2, ADGRV1, ADH5, ADK, AFAP1L2, AFG1L, AFG3L2, AFTPH, AGA, AGBL5, AGGF1, AGPAT3, AHCY, AHCYL1, AIF1L, AIG1, AK7, AK8, AKAP13, AKIP1, AKTIP, ALAD, ALDH18A1, ALDH1A1, ALDH5A1,
ALDH7A1, ALDH9A1, ALG5, ALG8, ALKAL1, ALKBH4, ALKBH7, AMACR, AMIGO1, ANAPC13, ANAPC15, ANK3, ANKRD27, ANO10, ANO5, ANOS1, ANXA4, ANXA7, ANXA9, AP1M2, AP1S1, AP1S3, AP2B1, AP3B1, AP3S2,
AP4S1, APEH, APH1A, API5, APLP2, APMAP, APOO, APP, ARF1, ARF3, ARFGEF1, ARFGEF2, ARFIP1, ARG2, ARHGAP24, ARHGAP35, ARHGAP5, ARHGEF12, ARHGEF5, ARL1, ARL3, ARL5A, ARL6IP1, ARL8B, ARMCX2,
ARPC1A, ARSD, ARSK, ART5, ASAH1, ASPG, ASPH, ATE1, ATF1, ATF2, ATG16L1, ATG3, ATG4A, ATG5, ATMIN, ATOX1, ATP13A4, ATP1A1, ATP1B1, ATP2C1, ATP5F1A, ATP5F1C, ATP5PB, ATP6AP1, ATP6AP2,
ATP6V0E1, ATP6V1A, ATP6V1D, ATP6V1E2, ATP6V1G1, ATP6V1H, ATP8B1, ATP9A, ATPAF1, ATPSCKMT, ATRAID, ATRN, ATXN10, ATXN7L3B, AUH, AXIN2, AZIN1, B3GALNT1, B3GNT9, B4GAT1, BAHD1, BANF1, BBOF1, BBOX1, BBS1,
BCAP31, BCAS2, BCL2, BCL2L1, BCL2L13, BEX1, BEX2, BEX3, BEX4, BFSP1, BLOC1S6, BMP7, BMPR1A, BORCS7, BRCA1, BRCC3, BRD2, BRD3OS, BRD7, BRI3BP, BSCL2, BSG, BSPRY, BTBD7, BTBD9,
BTD, BUD23, C11orf52, C11orf71, C13orf46, C16orf89, C17orf75, C18orf32, C1D, C1GALT1C1, C1orf53, C1orf56, C2orf15, C5orf15, C6orf132, C6orf89, C8orf33, C9orf78, CAAP1, CANX, CAPN1, CAPRIN1, CARNMT1, CBX1, CBX5,
CCDC126, CCDC25, CCDC43, CCDC47, CCDC8, CCDC90B, CCDC91, CCDC9B, CCND3, CCPG1, CD164, CD24, CD2AP, CDC14B, CDC42EP4, CDC50A, CDC50B, CDC73, CDH1, CDKL1, CDS1, CELSR2, CENPS, CERS2, CERS6,
CERT1, CES2, CETN2, CFAP206, CFAP68, CFDP1, CGNL1, CHCHD3, CHCHD6, CHD4, CHID1, CHLSN, CHM, CHMP2B, CHMP3, CHMP4C, CHP1, CHRAC1, CHRNB1, CHST14, CIMAP3, CISD2, CLCN3, CLCN4, CLDN8,
CLEC4E, CLINT1, CLIP1, CLIP4, CLN5, CLNS1A, CLPTM1, CLTRN, CLUH, CLUL1, CMAS, CMBL, CMPK1, CMTM4, CMTM6, CNDP2, CNOT7, CNPY2, CNTN5, COA3, COBL, COG5, COG6, COMMD1, COMMD10,
COMMD7, COMMD8, COP1, COPG2, COPRS, COPS4, COPS6, COPS7A, COPZ1, COQ5, COQ7, COX11, COX16, CPLANE2, CPM, CPNE3, CPQ, CPVL, CRB3, CREB3, CREB3L2, CREBL2, CREG1, CRYL1, CRYZ,
CSDE1, CSTPP1, CTBP2, CTF1, CTH, CTNNBIP1, CUTA, CUX1, CWH43, CXADR, CYB561, CYB5D2, CYB5R1, CYP39A1, CYP4B1, CYP7B1, DAD1, DAG1, DAP, DARS1, DAZAP2, DBT, DCAF11, DCDC2, DCLRE1A,
DCPH1, DCTD, DCTN3, DDAH1, DDOST, DDR1, DEK, DENND10, DEPTOR, DGCR2, DGKI, DHFR2, DHRS3, DHRS7, DHRSX, DHTKD1, DHX29, DHX40, DIRAS2, DISP2, DLG1, DMAC1, DMAC2L, DMRTA1, DMXL1,
DNAJC1, DNAJC30, DNAJC8, DNAL4, DNASE2, DOCK5, DPCD, DPY30, DRAP1, DRC11, DRG1, DSG2, DSP, DTD1, DTNA, DTNB, DTWD2, DUOX2, DUOXA2, DUSP14, DYNC1H1, DYNLL2, DYNLT2B, EARS2, EBAG9,
ECHS1, EDA, EDARADD, EFCAB11, EFCAB14, EFL1, EFR3A, EGF, EHHADH, EID1, EIF2AK1, EIF2AK4, EIF2B2, EIF4E, EIF4G2, EIF4G3, EIPR1, ELAC1, ELOVL1, ELP6, EMC4, EMC7, EML2, ENOPH1, ENPP5,
ENSA, EPB41L4B, EPCAM, EPHA6, EPS8L2, ERBIN, ERC1, ERG28, ERGIC1, ERGIC3, ERLEC1, ERLIN2, ERMP1, ERP29, ESD, ESRP1, ESRRG, ETFRF1, ETNK2, ETV1, EXOC6, EZR, FAABTP, FAF1, FAIM,
FAM107A, FAM120AOS, FAM13A, FAM162A, FAM167A, FAM168A, FAM168B, FAM169A, FAM174B, FAM199X, FAM220A, FAM229B, FAM234B, FAM3C, FAM50B, FAM53B, FARS2, FASN, FBXL17, FBXL5, FBXO16, FBXO21, FBXO30, FBXO36, FBXO8,
FCF1, FDX1, FERMT1, FGFR2, FHIP2A, FKBP5, FNDC3A, FOCAD, FOLR1, FOXE1, FOXJ1, FREM2, FTCDNL1, FTO, FUCA1, FUCA2, FUNDC1, FXN, FZD1, G3BP2, G6PC3, GABARAPL2, GAL3ST3, GALC, GALK2,
GALNT1, GALNT10, GALNT11, GALNT12, GANAB, GAPVD1, GATM, GBA1, GCAT, GCLM, GCSH, GET1, GET3, GGCX, GGPS1, GHDC, GID8, GINM1, GLB1, GLB1L, GLG1, GLIS3, GLOD4, GLOD5, GLRX5,
GLT8D1, GLTP, GLUL, GLYR1, GMPR2, GNS, GOLGA5, GOLM2, GOT2, GPD1L, GPD2, GPHN, GPM6A, GPR107, GPR27, GPR39, GPR83, GPRC5C, GPX7, GREB1L, GRHL2, GRIK5, GRSF1, GSDME, GSR,
GTF2H5, GTF2I, H2AZ2, HACD3, HACL2, HADH, HBS1L, HDAC11, HDDC2, HDHD2, HEBP1, HECTD1, HEXB, HHEX, HIBADH, HIBCH, HINT2, HINT3, HIPK1, HIRA, HIRIP3, HLCS, HLTF, HMGCL, HMGN1,
HMGN5, HMOX2, HNRNPA0, HOMER1, HOOK1, HOPX, HPF1, HS2ST1, HS6ST3, HSBP1, HSD17B12, HSD17B4, HSD17B8, HTATSF1, HUWE1, HYAL2, IARS2, IBTK, ICMT, ID4, IER3IP1, IFNAR1, IFT22, IFT38, IFT52,
IFT54, IFT57, IFT70A, IFT70B, IFTAP, IGFBPL1, IGSF1, ILDR1, IMPA1, IMPACT, INIP, INPP5K, IQCH, IQCK, IQGAP2, IRF6, ISCA2, ISM1, ISOC1, ITFG1, ITFG2, ITGA9, ITPR1, IVD, IYD,
JADE1, JMJD8, JPT2, JUP, KAT5, KAT7, KBTBD7, KCNIP4, KCNK2, KCNQ1, KCTD14, KCTD18, KCTD2, KCTD8, KDELR1, KDF1, KDM1B, KDM4A, KDM4B, KHDRBS1, KIAA0319L, KIAA1191, KIAA1671, KIAA2013, KIF13A,
KIF16B, KIF26B, KIF3B, KIF9, KIT, KLF13, KLF15, KLHDC10, KLHDC7A, KLHDC8B, KLHL12, KLHL14, KLHL22, KLHL26, KLHL27, KLHL32, KLHL8, KMT2C, KMT5A, KNSTRN, KTN1, LAMB4, LAMC2, LAMP1, LAMP2,
LAMTOR1, LAMTOR3, LAPTM4B, LARP7, LARS2, LDHB, LDOC1, LGI3, LGR4, LHPP, LIAT1, LIN54, LINGO2, LMAN1, LMAN2, LMAN2L, LMBR1, LMBRD1, LNP1, LNX1, LPCAT2, LPGAT1, LRAT, LRBA, LRP1B,
LRP2, LRPAP1, LRRC2, LRRC51, LRRN3, LSM14A, LSM3, LSM5, LYRM2, LYSET, LZIC, LZTFL1, MACROH2A2, MAGED1, MAGED2, MAGEF1, MAGEH1, MAGI2, MAGT1, MAN1A2, MANBAL, MAOA, MAP7, MAP9, MAPK1,
MAPK8IP1, MAPK9, MAPKAP1, MAPRE1, MARVELD2, MAT2A, MAT2B, MATN2, MBTPS1, MCFD2, MCUR1, MDH1, MDP1, MEA1, MED20, MED29, MED9, MEGF9, MEI4, MESD, METTL21A, METTL9, MFSD6, MFSD6L, MGST1,
MIA2, MIEF2, MIGA1, MINDY1, MISO1, MKLN1, MLEC, MLF2, MLH1, MLLT3, MOAP1, MOCS2, MORF4L1, MORN2, MPI, MPPE1, MPPED2, MPV17L, MR1, MRFAP1, MRO, MROH1, MRPL40, MRPL43, MRPL48,
MRPL49, MRPL54, MRPL57, MRPS10, MRPS14, MRPS23, MRPS26, MRPS28, MRPS30, MRPS33, MRPS35, MSH2, MSH3, MSRA, MSRB2, MT1F, MT1X, MTARC1, MTDH, MTHFS, MTMR12, MTPN, MXRA7, MYCBP, MYL12B,
MYL6B, MYO10, MYO5B, NALF2, NAP1L2, NAP1L5, NARS2, NAXE, NBAS, NBDY, NBN, NCOA6, NCS1, NCSTN, NDFIP1, NDUFA5, NDUFAF3, NDUFB11, NDUFB5, NDUFB6, NDUFB7, NDUFC1, NDUFC2, NDUFS4, NECTIN3,
NEK11, NEK4, NEU1, NF1, NFE2L1, NFU1, NFYC, NGRN, NIBAN2, NIPAL3, NIPSNAP1, NIPSNAP2, NKX2-1, NME5, NME7, NNT, NOL4, NOL7, NPAS3, NPNT, NPTN, NRL, NSD1, NSDHL, NSFL1C,
NSMCE1, NT5DC1, NTPCR, NUCB2, NUCKS1, NUDT15, NUDT21, NUDT3, NUDT9, NUP62CL, NUP88, NUS1, NXT2, OARD1, OAZ2, OCIAD1, OCIAD2, OCRL, OGDH, OLA1, OR2W3, ORMDL3, OS9, OSBP2, OSBPL9,
OSCP1, OTUD7B, OVOL1, PACRG, PAF1, PAFAH1B2, PAFAH2, PAIP1, PAK1, PAK3, PAK4, PAK6, PALS1, PARD6G, PARK7, PARM1, PATZ1, PBX1, PCBD1, PCCA, PCCB, PCDHB5, PCLO, PCMT1, PCSK2,
PCYOX1, PDCD6, PDCL3, PDE6B, PDGFC, PDIA3, PDIA5, PDIK1L, PDK2, PDSS2, PDZD11, PEBP1, PECR, PEF1, PEMT, PEX10, PEX11G, PEX12, PEX19, PEX2, PEX3, PEX7, PFDN1, PFN2, PGD,
PGRMC1, PGRMC2, PHB1, PHKB, PHLPP1, PHYH, PI4K2B, PIAS1, PIERCE1, PIGB, PIGK, PIGP, PIGS, PIGT, PIGU, PIH1D2, PIK3CB, PIK3R2, PITPNA, PJA1, PJA2, PKIA, PLA2G12A, PLA2G7, PLCH1,
PLEK2, PLEKHB2, PLGRKT, PLOD2, PLPP3, PLS1, PLS3, PMF1, PMVK, PNMA8A, PNPLA4, PNPO, POFUT1, POLR2C, POLR2K, POLR3H, POMGNT2, PPA2, PPCS, PPIC, PPIL6, PPM1H, PPP1R11, PPP1R14C, PPP1R21,
PPP1R7, PPP2CA, PPP2R1A, PPP6C, PRDX2, PRDX3, PRDX5, PRELID3B, PRKAR1A, PRKCQ, PRKX, PRMT6, PRPF18, PRPS1, PRPS2, PRR15L, PRRT3, PRSS16, PRSS8, PRUNE1, PSAP, PSMD10, PSMF1, PSPH, PTGR2,
PTP4A2, PTPMT1, PTPN13, PTPN9, PTPRJ, PTRHD1, PTTG1IP, PUM2, PURA, PWWP3B, PXK, PXMP4, PYM1, QDPR, RAB10, RAB11A, RAB14, RAB18, RAB1A, RAB1B, RAB22A, RAB25, RAB29, RAB2A, RAB36,
RAB4A, RAB5B, RAB7A, RABL3, RAPGEF2, RASEF, RASL10B, RASSF4, RBBP7, RBBP9, RBKS, RBM27, RBM43, RBM47, RBM8A, RCBTB1, RCC1L, RCN2, RDH11, RDX, REEP5, RFC1, RGN, RHBDD1, RHBDD2,
RHNO1, RHOT1, RHPN2, RIC8B, RILPL2, RIOX2, RITA1, RMDN1, RMDN3, RMND1, RND2, RNF11, RNF121, RNF128, RNF13, RNF14, RNF141, RNF150, RNF167, RNF180, RNF185, RNF187, RNF20, RNF26, RNF40,
RNLS, ROR2, RPA3, RPGRIP1L, RPN1, RPN2, RPRD2, RPS6KA6, RPTOR, RRAGD, RRAS2, RRBP1, RSF1, RSPH3, RTF1, RTF2, RTN3, RTN4IP1, RWDD4, SACK1H, SACM1L, SAE1, SALL2, SAMD12, SAMD13,
SAMD15, SAP18, SARAF, SBK1, SC5D, SCAMP1, SCAPER, SCARB2, SCCPDH, SCD5, SCFD1, SCNN1A, SCOC, SCPEP1, SCRN3, SDC2, SDF2, SDHAF3, SDHD, SDSL, SEC62, SEC63, SELENOF, SELENOT, SEMA3D,
SEMA4A, SEPHS1, SEPTIN2, SERINC1, SETD2, SETD3, SF3A1, SGK3, SGMS1, SGPP2, SH3BGRL2, SH3BP4, SHISA2, SHISA4, SHMT1, SIAE, SIL1, SIN3A, SKA2, SKIC8, SKP1, SLC12A8, SLC16A12, SLC17A5, SLC20A2,
SLC25A21, SLC25A23, SLC26A4, SLC26A7, SLC26A9, SLC2A10, SLC2A9, SLC30A2, SLC30A5, SLC30A9, SLC35A3, SLC35A4, SLC35A5, SLC39A6, SLC39A9, SLC48A1, SLC4A1AP, SLC4A4, SLC4A5, SLC5A8, SLC7A6, SLC7A8, SLC9A6, SMAD2, SMARCA1,
SMARCA2, SMARCA5, SMARCE1, SMIM10L1, SMIM15, SMIM19, SMIM30, SMIM5, SMIM7, SMPD1, SNAP47, SNRNP25, SNRPB2, SNRPC, SNRPD3, SNRPN, SNU13, SNUPN, SNX1, SNX12, SNX17, SNX18, SNX2, SNX22, SNX4,
SNX5, SOD1, SORBS2, SORD, SOWAHA, SOWAHB, SOWAHC, SOX9, SP2, SP3, SPA17, SPAG16, SPAG7, SPATA17, SPATA2, SPCS1, SPCS2, SPECC1L, SPG11, SPG21, SPINT1, SPINT2, SPPL3, SPTLC1, SPTSSA,
SPX, SRBD1, SRI, SRP14, SRP68, SRRD, SRSF9, SRXN1, SSR1, SSX2IP, ST13, ST7, STAG2, STARD13, STARD3NL, STARD7, STAU1, STK33, STMP1, STOX1, STRBP, STT3A, STT3B, STX12, STXBP5L,
STXBP6, SUCLA2, SUCLG1, SUCLG2, SUCO, SUMF1, SUMF2, SUMO1, SUMO2, SVIP, SWI5, SYBU, SYK, SYPL1, SYS1, SYT9, TACC2, TADA3, TAF9B, TALDO1, TAOK3, TAX1BP1, TBC1D8B, TCAF1, TCEA1,
TCEAL2, TCEAL5, TCEAL8, TCF20, TCFL5, TCTA, TCTN1, TCTN3, TDRD9, TECR, TENM3, TENM4, TERF2IP, TEX2, TEX261, TEX264, TFAM, TFCP2L1, TFDP1, TFDP2, TFG, TG, TGOLN2, THEM6, THNSL1,
THSD4, TIFA, TIMM10B, TIMM22, TIMP4, TJP3, TKFC, TLK1, TLN2, TM2D2, TM2D3, TM7SF2, TM9SF1, TM9SF2, TM9SF3, TMBIM4, TMBIM6, TMCC1, TMCO1, TMED1, TMED10, TMED2, TMED3, TMED4, TMED7,
TMEFF1, TMEM106B, TMEM106C, TMEM108, TMEM123, TMEM128, TMEM132B, TMEM141, TMEM144, TMEM147, TMEM14B, TMEM14C, TMEM167B, TMEM17, TMEM171, TMEM178B, TMEM179B, TMEM184C, TMEM203, TMEM220, TMEM230, TMEM232, TMEM245, TMEM248, TMEM254,
TMEM263, TMEM37, TMEM59, TMEM64, TMEM9, TMEM9B, TMT1A, TMX2, TMX4, TNFRSF11B, TNIK, TNPO1, TOGARAM1, TOLLIP, TOM1L1, TOM1L2, TOMM70, TOP2B, TOR1AIP1, TPD52, TPMT, TPO, TPRG1L, TPST2, TRAM1,
TRAM1L1, TRAPPC6A, TRAPPC9, TRIM2, TRIM37, TRIM58, TRIP4, TRIQK, TRUB1, TSEN34, TSHR, TSLIG3B, TSN, TSPAN12, TSPAN3, TSPAN31, TSPAN5, TSPAN6, TSPYL1, TSR2, TSTD1, TTC19, TTC5, TTC8, TULP4,
TVP23B, TWF1, TWSG1, TXN2, TXNDC11, TXNDC15, TXNL1, UBAC2, UBB, UBE2E3, UBE2V2, UBE3A, UBL3, UBR7, UBXN8, UCHL3, UFSP2, ULBP3, UMAD1, UNC119B, UNC5C, UPRT, UQCR10, UQCRC2, URI1,
UROS, USP51, UST, UXS1, VANGL1, VAPA, VCF2, VEGFC, VEZT, VMA21, VPS13D, VPS35, VPS35L, VTA1, VWA8, WASHC5, WBP1L, WDR7, WDR72, WDR82, WDSUB1, WFS1, WRNIP1, WSCD2, WWC1,
WWOX, XPO7, XTBD1, YAF2, YEATS4, YIPF2, YIPF3, YIPF6, YME1L1, YWHAE, YWHAQ, ZBED3, ZBTB16, ZBTB2, ZBTB22, ZBTB42, ZC2HC1C, ZC3H13, ZCCHC17, ZCRB1, ZDHHC2, ZDHHC4, ZFAND3, ZFAND6, ZFHX3,
ZFR, ZFYVE21, ZFYVE9, ZHX1, ZHX3, ZMAT5, ZMPSTE24, ZMYND11, ZNF114, ZNF148, ZNF229, ZNF268, ZNF280B, ZNF407, ZNF425, ZNF569, ZNF639, ZNF853, ZNG1B, ZNRF3, ZRANB3, ZZZ3

Gene class: Thyroid gland - Thyroid glandular cells (cell type enriched in tissue)
